Gene list: TRIGLYCERIDE LEVELS X ALCOHOL CONSUMPTION (DRINKERS VS NON-DRINKERS) INTERACTION (2DF)
Species: Homo sapiens
Database: Enrichr library GWAS Catalog 2025
Set type: genes mapped to variants associated with a trait
Resource: https://www.ebi.ac.uk/gwas

Genes (78):
ABCA1, ABO, AFF1, ANGPTL4, AQP9, ARID1A, BMAL1, BUD13, CAPN3, CETP, CFAP97D1, CMIP, COBLL1, CTDSPL2, CYP26A1, DOCK7, DR1, EBF1, EGR2, EYA2, FADS2, FOSL2, FSTL4, GALNT2, GMIP,
GPAM, GRB14, GSTA2, HAVCR1, HERPUD1, HEYL, HGFAC, HPR, HSPA4, INHBC, INSR, KLF14, KPNB1, LEKR1, LIPC, LPA, LPL, MACROD1, MAFF, MAMSTR, MC4R, MLXIPL, MPP3, MSL2, MTARC1,
MYBPC3, MYOF, NAT2, NEIL2, NFE2L3, NRBF2, PABPC4, PCCB, PCIF1, PEPD, PGS1, PLB1, PLG, PLTP, PMAIP1, PSD3, R3HDM2, RSPO3, SLC44A4, SNX17, SURF6, TECTB, TMEM175, TP53BP1, TRIB1,
TTC39B, UBXN2B, VEGFA
